double-stranded methylated DNA binding
Sus scrofa, Gene Ontology annotations

Binding to double-stranded methylated DNA. Methylation of cytosine or adenine in DNA is an important mechanism for establishing stable heritable epigenetic marks.

Identifier: GO:0010385
Parent terms: is a double-stranded DNA binding
Aspect: molecular function
Evidence codes: IBA biological aspect of ancestor; IEA electronic annotation; ISS sequence or structural similarity

Genes annotated directly (5):
- EGR1 (early growth response 1): enables, IEA
- MBD1 (methyl-CpG binding domain protein 1): enables, IEA
- MECP2 (methyl-CpG binding protein 2): enables, IEA; IBA
- WT1 (WT1 transcription factor): enables, IEA; ISS
- ZNF445 (zinc finger protein 445): enables, IBA; IEA
